Organism: Homo sapiens
Source: Harmonizome dataset DisGeNET Gene-Disease Associations
Set type: disease
Association: gene-disease associations curated from genetic association studies
Measurement: genetic association by data aggregation from genome-wide association and other genetic association studies

Genes (2670):
A1BG, A1CF, A2M, AADAT, ABCA1, ABCA13, ABCA5, ABCB1, ABCB6, ABCB9, ABCF1, ABCG1, ABCG2, ABO, ACACA, ACADS, ACAN, ACE, ACE2, ACHE, ACKR3, ACO2, ACOT6, ACOT7, ACP1,
ACP3, ACSL4, ACSL6, ACSM1, ACTB, ACTBL2, ACTC1, ACTG1, ACTG2, ACTL7A, ACTR2, ACTR3, ADA, ADAM10, ADAM11, ADAM12, ADAM17, ADAMTS10, ADAMTS12, ADAMTS16, ADAMTS2, ADAMTS3, ADAMTS4, ADAMTSL3, ADARB1,
ADCK1, ADCY1, ADCY7, ADCYAP1, ADCYAP1R1, ADD2, ADGRF4, ADGRV1, ADH5, ADIPOQ, ADK, ADM, ADNP, ADNP2, ADORA1, ADORA2A, ADRA1A, ADRA1D, ADRA2A, ADRA2B, ADRA2C, ADRB2, ADRB3, ADSS2, AFF3,
AFG2A, AFM, AGA, AGAP1, AGAP3, AGBL4, AGER, AGO2, AGRP, AGT, AGTR1, AGXT2, AHI1, AHSA1, AICDA, AIMP2, AK1, AKAP5, AKAP6, AKAP9, AKR1A1, AKT1, AKT2, AKT3, ALAS1,
ALB, ALCAM, ALDH1A1, ALDH1A2, ALDH1L1, ALDH2, ALDH3A1, ALDH3B1, ALDH7A1, ALDOC, ALG1, ALG9, ALK, ALMS1, ALOX12, ALPL, ALS2CL, ALYREF, AMACR, AMBP, AMBRA1, AMELX, AMIGO1, AMOTL1, AMY1A,
ANGPT2, ANGPTL2, ANGPTL4, ANK3, ANKK1, ANKRD12, ANKRD23, ANKS1B, ANLN, ANO4, ANOS1, ANXA1, ANXA3, ANXA6, AOC1, AP2B1, AP3M1, APBA1, APBA2, APC, APEX2, APOA1, APOA4, APOA5, APOD,
APOE, APOH, APOL1, APOL2, APOL4, APP, APRT, AQP3, AQP4, AR, ARC, ARF1, ARFGEF1, ARHGAP1, ARHGAP11B, ARHGAP15, ARHGAP18, ARHGAP32, ARHGAP33, ARHGAP4, ARHGEF10L, ARHGEF11, ARHGEF2, ARHGEF26, ARHGEF6,
ARHGEF7, ARID2, ARID3B, ARL16, ARL3, ARL6IP5, ARNT, ARNT2, ARRB2, ARSA, ARSD, ARSG, ARVCF, ARX, AS3MT, ASAH1, ASAP1, ASB16, ASCC1, ASCL1, ASH2L, ASIP, ASPA, ASPM, ASPNAT,
ASTN1, ASTN2, ATAT1, ATCAY, ATF3, ATF4, ATF7IP, ATG5, ATL3, ATM, ATN1, ATP13A4, ATP13A5, ATP1A3, ATP2A2, ATP2B2, ATP2B4, ATP5F1A, ATP5F1C, ATP5PD, ATP6V0D1, ATP6V1A, ATP6V1E2, ATXN1, ATXN2,
ATXN7, AUTS2, AVP, AVPR1A, B2M, B3GAT1, B3GAT2, B3GNT2, B3GNT6, B9D1, BACE1, BACE2, BAG1, BAGE, BAIAP2, BBOX1, BBS4, BBX, BCAN, BCAP31, BCAR3, BCAS1, BCHE, BCL11A, BCL11B,
BCL2, BCL9, BDNF, BECN1, BEST1, BFAR, BHLHE40, BID, BIK, BLOC1S1, BLOC1S3, BLOC1S5, BLOC1S6, BLVRB, BMP1, BMP6, BMPR1B, BMS1, BNIP3L, BORCS7, BPIFA2, BRAP, BRCA1, BRCA2, BRD1,
BRD3, BRD4, BRINP1, BRS3, BSG, BSN, BTBD9, BTC, BTG1, BTN1A1, BTN2A1, BTN2A2, BTN3A1, BTN3A2, BTNL2, C10orf90, C11orf21, C1orf167, C1QA, C1QB, C1QTNF3, C2, C3, C3orf38, C3orf49,
C4A, C4B, C4BPA, C4BPB, C4B_2, C5, C9orf72, CA2, CABIN1, CABLES1, CABP1, CACHD1, CACNA1A, CACNA1B, CACNA1C, CACNA1D, CACNA1F, CACNA1I, CACNA1S, CACNA2D3, CACNB2, CACNB4, CACNG2, CACNG4, CACNG5,
CACNG6, CACNG8, CADM2, CADM3, CADPS2, CALB1, CALB2, CALHM1, CALM1, CALM2, CALM3, CALN1, CALR, CALY, CAMK1D, CAMK2A, CAMK2B, CAMKK2, CAMKMT, CAMP, CAPN10, CARF, CARMIL1, CARTPT, CASP1,
CASP3, CASP4, CAT, CAV1, CBLIF, CBS, CCDC102B, CCDC122, CCDC137, CCDC170, CCDC192, CCDC25, CCDC39, CCDC60, CCDC68, CCDC86, CCDC88C, CCHCR1, CCK, CCKAR, CCKBR, CCL11, CCL17, CCL2, CCL21,
CCL22, CCL4, CCL4L1, CCL4L2, CCN6, CCNA2, CCND1, CCND2, CCNH, CCR2, CCR5, CCRL2, CCT3, CCT6A, CD14, CD160, CD163, CD19, CD28, CD2AP, CD36, CD38, CD4, CD40, CD46,
CD48, CD59, CD68, CD79A, CD8B, CD9, CD99, CDC25C, CDC42, CDC42BPA, CDC42EP3, CDC42EP4, CDC42SE2, CDCA5, CDH11, CDH13, CDH15, CDH20, CDH23, CDK16, CDK2AP2, CDK4, CDK5, CDK5R1, CDK9,
CDKN1A, CDKN1C, CDKN2A, CDNF, CEACAM21, CELF2, CELSR1, CENPM, CEP41, CEP78, CERK, CES2, CETN1, CFAP65, CFB, CFC1, CFH, CFL1, CFP, CGA, CGNL1, CHAT, CHD4, CHD8, CHDH,
CHEK1, CHGA, CHGB, CHI3L1, CHL1, CHP1, CHPT1, CHRFAM7A, CHRM1, CHRM2, CHRM3, CHRM4, CHRM5, CHRNA1, CHRNA2, CHRNA3, CHRNA4, CHRNA5, CHRNA7, CHRNB2, CHST10, CHST11, CHST3, CHST9, CHURC1,
CIB2, CIT, CKB, CKLF, CKLF-CMTM1, CLCN3, CLDN1, CLDN11, CLDN12, CLDN5, CLEC10A, CLEC4D, CLINT1, CLOCK, CLRN1, CLSTN3, CLTB, CLU, CLVS1, CLVS2, CMYA5, CNBP, CNIH3, CNIH4, CNNM2,
CNNM3, CNOT1, CNP, CNPPD1, CNR1, CNR2, CNRIP1, CNTF, CNTN2, CNTN4, CNTN5, CNTN6, CNTNAP2, CNTNAP3, CNTNAP5, COA8, COL2A1, COL3A1, COL9A3, COMMD10, COMT, COMTD1, COPE, COQ10B, CORO7,
CORO7-PAM16, CORT, COX5A, COX8A, CP, CPEB1, CPLX1, CPLX2, CPNE1, CPOX, CPS1, CREB1, CREBBP, CREM, CRH, CRHBP, CRHR2, CRIP1, CRIP2, CRK, CRLS1, CRMP1, CRP, CRY1, CRY2,
CRYBB1, CRYBB2, CRYGD, CRYM, CRYZ, CSF2, CSF2RA, CSF2RB, CSMD1, CSMD2, CSNK1D, CSNK1E, CSNK2A1, CSNK2B, CSPG4, CSPG5, CST3, CTCF, CTIF, CTLA4, CTNNA2, CTNNA3, CTNNB1, CTNNBL1, CTNND2,
CTRL, CTSC, CTSK, CTXN3, CUL3, CUX1, CUX2, CWC22, CX3CR1, CXCL1, CXCL12, CXCL16, CXCL17, CXCL8, CXCR4, CXCR6, CYB561D1, CYFIP1, CYFIP2, CYP19A1, CYP1A2, CYP21A2, CYP26B1, CYP26C1, CYP2B6,
CYP2C19, CYP2C9, CYP2D6, CYP2D7, CYP2E1, CYP3A4, CYP3A5, CYP4F3, CYTH4, DAAM2, DAB1, DAGLA, DAO, DAOA, DAP, DAXX, DAZAP1, DBH, DBI, DBN1, DCAF1, DCC, DCDC2, DCLK1, DCX,
DDC, DDN, DDO, DDR1, DDTL, DECR1, DEGS2, DEK, DENND4A, DENND5B, DENND6B, DES, DESI1, DGCR2, DGCR6, DGCR8, DGKH, DGKI, DGKZ, DHDDS, DHFR, DHH, DHX9, DIAPH2, DICER1,
DIO3, DISC1, DIXDC1, DKK1, DKK3, DKK4, DLC1, DLD, DLG1, DLG2, DLG3, DLG4, DLGAP1, DLGAP2, DLGAP3, DLK1, DLL1, DLL4, DLX1, DMD, DMTF1, DNAH1, DNAH9, DNAJA3, DNAJB1,
DNAJB4, DNAJC13, DNAJC5, DNAJC6, DNALI1, DNASE1, DNASE1L1, DNASE1L3, DNM1, DNMT1, DNMT3A, DNMT3B, DNMT3L, DNTT, DOCK1, DOCK4, DOP1A, DPYD, DPYS, DPYSL2, DR1, DRD1, DRD2, DRD3, DRD4,
DRD5, DROSHA, DRP2, DSG4, DST, DTNB, DTNBP1, DUSP2, DUSP6, DYM, DYNC2I1, EBI3, EBP, EBPL, EDA, EDEM2, EDNRA, EEPD1, EFCAB11, EFHD2, EFNA5, EFNB2, EFR3B, EGF, EGFR,
EGR1, EGR2, EGR3, EGR4, EHD1, EHMT1, EHMT2, EIF2AK1, EIF2AK4, EIF2D, EIF2S1, EIF2S2, EIF2S3, EIF3F, EIF4A2, EIF4ENIF1, EIF4G1, EIF5, ELANE, ELAVL2, ELAVL4, ELK3, ELOVL5, ELP4, EML5,
EMX1, EMX2, EN1, EN2, ENDOU, ENDOV, ENO1, ENO2, ENTPD4, EP300, EPB41L1, EPB41L3, EPC2, EPCIP, EPHA5, EPHB1, EPHB2, EPHB4, EPHX2, EPM2A, EPN2, EPO, ERBB2, ERBB3, ERBB4,
ERCC5, ERCC8, ERG, ERLIN1, ERMN, ERVW-1, ESAM, ESD, ESR1, ESR2, ESRRA, ESS2, ESYT2, ETF1, ETFA, ETNPPL, EXOC4, EXOSC6, EXT1, EYS, EZH1, EZH2, F10, F11R, F2,
F2R, F5, FAAH, FABP3, FABP4, FABP5, FABP7, FADS1, FADS2, FAM177A1, FAM178B, FAM184A, FAM20C, FAM3D, FAM53C, FAN1, FARP1, FARSA, FAS, FASTKD5, FAT1, FAT3, FBH1, FBN1, FBP1,
FBXO28, FBXO45, FCGR2A, FCN2, FER1L6, FES, FEZ1, FGA, FGF10, FGF14, FGF2, FGF21, FGF9, FGFR1, FGFR2, FGFR3, FH, FHIT, FHL5, FKBP4, FKBP5, FLI1, FLNB, FLOT1, FLT1,
FMR1, FN1, FOLH1, FOS, FOSB, FOXG1, FOXN3, FOXO3, FOXO6, FOXP1, FOXP2, FREM2, FRMPD4, FSTL1, FTCDNL1, FTO, FUBP1, FUCA2, FURIN, FUT8, FXN, FXR1, FXYD1, FXYD6, FXYD6-FXYD2,
FYN, FZD1, FZD3, FZD4, FZD5, FZD7, G6PD, GABARAP, GABBR1, GABBR2, GABPA, GABRA1, GABRA4, GABRA5, GABRA6, GABRB1, GABRB2, GABRB3, GABRD, GABRG1, GABRG2, GABRQ, GABRR1, GABRR3, GAD1,
GAD2, GALC, GALNT10, GALNT2, GALNT4, GAP43, GAPDH, GART, GAS2L1, GAS7, GATAD2A, GBA1, GBP1, GC, GCH1, GCHFR, GCLC, GCLM, GCSH, GDF15, GDNF, GEMIN4, GFAP, GFRA1, GFRA2,
GFRA3, GGCT, GGTA1, GH1, GHR, GHRH, GHRL, GID4, GIGYF1, GIGYF2, GIPC2, GIPR, GIT1, GJA5, GJA8, GJD2, GLDC, GLIS3, GLO1, GLP1R, GLRA2, GLS, GLS2, GLT8D1, GLUD1,
GLUD2, GLUL, GLYCTK, GMFB, GNA13, GNAL, GNAO1, GNAQ, GNAS, GNB1, GNB1L, GNB3, GNG7, GNL3, GNMT, GNPAT, GOLGA6A, GOLGA8A, GOLPH3L, GOSR1, GOT2, GP1BB, GPC1, GPC6, GPHN,
GPM6A, GPR151, GPR153, GPR17, GPR42, GPR50, GPR52, GPR78, GPR85, GPR88, GPRC5C, GPRC5D, GPRC6A, GPRIN2, GPS1, GPT, GPX1, GRAMD1B, GRAMD4, GRAP2, GRB10, GRB2, GREM1, GRHL3, GRIA1,
GRIA2, GRIA3, GRIA4, GRID1, GRIK1, GRIK2, GRIK3, GRIK4, GRIK5, GRIN1, GRIN2A, GRIN2B, GRIN2C, GRIN2D, GRIN3A, GRIN3B, GRIP1, GRK3, GRK6, GRM1, GRM2, GRM3, GRM4, GRM5, GRM7,
GRM8, GRN, GRP, GRTP1, GSDME, GSK3A, GSK3B, GSN, GSPT1, GSS, GSTA1, GSTK1, GSTM1, GSTM2, GSTO1, GSTP1, GSTT1, GSTT2, GSTT2B, GTF2IRD1, GTF3A, GUK1, GUSB, GYPC, H1-4,
H1-5, H2AC6, H2AX, H2AZ1, H2BC11, H2BC12L, H2BC15, H3-3A, H3-3B, H3C6, H4C1, H4C11, H4C12, H4C13, H4C14, H4C15, H4C16, H4C2, H4C3, H4C4, H4C5, H4C6, H4C8, H4C9, HABP2,
HAGH, HAL, HAPLN2, HAPLN3, HAPLN4, HARS1, HAT1, HCAR2, HCAR3, HCFC1, HCN1, HCRT, HCRTR1, HDAC1, HDAC11, HDAC2, HDAC3, HDAC4, HDAC9, HECW2, HEG1, HERC2, HFE, HGS, HHAT,
HIF1A, HINT1, HIP1R, HIRA, HIVEP2, HK1, HK2, HLA-A, HLA-B, HLA-C, HLA-DMA, HLA-DMB, HLA-DOB, HLA-DPB1, HLA-DQA1, HLA-DQA2, HLA-DQB1, HLA-DQB2, HLA-DRA, HLA-DRB1, HLA-DRB3, HLA-DRB4, HLA-DRB5, HLA-E, HLA-G,
HMBS, HMGA1, HMOX1, HNF1B, HNMT, HNRNPA0, HNRNPA3, HNRNPC, HNRNPD, HNRNPDL, HNRNPK, HNRNPU, HOMER1, HOMER2, HOOK1, HOXD13, HP, HP1BP3, HPD, HPGDS, HPS1, HPS4, HRH1, HRH2, HRH3,
HRH4, HS3ST5, HS6ST1, HSD11B2, HSD17B10, HSD17B12, HSP90AA1, HSPA12A, HSPA1A, HSPA1B, HSPA1L, HSPA4, HSPA5, HSPA8, HSPA9, HSPD1, HSPE1-MOB4, HSPG2, HTR1A, HTR1B, HTR1D, HTR1F, HTR2A, HTR2C, HTR3A,
HTR3B, HTR3D, HTR3E, HTR4, HTR5A, HTR6, HTR7, HTT, HYKK, IARS1, ICAM1, ICAM3, IDE, IFITM3, IFNB1, IFNG, IFNGR2, IFNL3, IFT74, IGF1, IGF2, IGF2BP2, IGFALS, IGFBP4, IGSF11,
IGSF9B, IL10, IL10RA, IL12A, IL12B, IL15RA, IL17A, IL17C, IL17D, IL17F, IL18, IL18R1, IL19, IL1A, IL1B, IL1R1, IL1R2, IL1RN, IL2, IL21, IL22, IL23A, IL27, IL2RA, IL2RB,
IL2RG, IL3, IL33, IL3RA, IL4, IL6, IL6R, IL6ST, IL9, IL9R, IMMP2L, IMMT, IMPA2, INA, INHBA, INPP5A, INSIG2, INSR, INSRR, IP6K3, IPO5, IPO8, IPO9, IQCB1, IQCJ,
IQGAP2, IRF3, ISG20, ISL1, ISM1, ISX, ITGA2B, ITGA6, ITGA8, ITGAM, ITGB1, ITGB3, ITGB4, ITGB5, ITIH1, ITIH3, ITIH4, ITSN2, JAG1, JAG2, JAKMIP3, JARID2, JMJD1C, JUN, KALRN,
KAT2B, KAT5, KAT8, KATNAL2, KATNB1, KCNB1, KCNH1, KCNH2, KCNH6, KCNIP1, KCNJ10, KCNJ3, KCNK5, KCNMB2, KCNN2, KCNN3, KCNQ1, KCNQ2, KCNQ3, KCNQ5, KCNS3, KCTD12, KCTD13, KCTD21, KCTD7,
KDM1A, KDM2B, KDM3B, KDM4C, KDM5B, KDM5C, KDR, KIAA0319, KIAA0513, KIDINS220, KIF13A, KIF17, KIF21A, KIF2A, KIF3B, KIF5A, KIR3DL2, KIT, KL, KLC1, KLF12, KLF4, KLF5, KLF6, KLHL23,
KLK8, KMO, KMT2A, KMT2C, KNG1, KPNA1, KPNA3, KREMEN1, KRIT1, KRT20, KRT7, KRT81, KRT83, KRT86, KSR2, KTN1, KYAT1, KYAT3, L1CAM, LAMA1, LAMA2, LAMC2, LAMP3, LAMTOR2, LANCL2,
LARS2, LASP1, LAT, LBP, LCK, LCN1, LCN2, LCT, LEMD2, LEP, LEPR, LETM2, LGALS1, LGALS3, LGR6, LHX2, LHX6, LIF, LIFR, LIG4, LILRB1, LIN28B, LINC02210-CRHR1, LINGO1, LIPC,
LMAN2L, LMLN, LMNB2, LMO7, LMOD2, LMX1A, LMX1B, LNPEP, LOC100996717, LOC100996763, LOC101060233, LOC102723407, LOC102724334, LOC102724560, LOC102724971, LOC105375355, LPAR1, LPAR2, LPAR3, LPL, LPP, LRFN2, LRP1, LRP1B, LRP2,
LRP2BP, LRP4, LRP8, LRRC4, LRRC57, LRRFIP1, LRRK2, LRRN2, LRRN3, LRRTM1, LRRTM4, LSAMP, LSM1, LTA, LTN1, LYPD4, LYRM4, LYST, LYVE1, MACF1, MAD1L1, MAG, MAGEC1, MAGEL2, MAGI1,
MAGI2, MAIP1, MAML2, MAML3, MAN1C1, MAN2A1, MAOA, MAOB, MAP1A, MAP1B, MAP2, MAP2K1, MAP2K7, MAP3K8, MAP4, MAP6, MAP7, MAPK1, MAPK14, MAPK3, MAPK4, MAPK8, MAPK8IP3, MAPT, MARCHF1,
MARCHF10, MARCHF6, MARCHF9, MARCKS, MARK1, MARK2, MAS1, MAU2, MBD2, MBD5, MBNL1, MBOAT4, MBP, MC2R, MC4R, MC5R, MCAT, MCC, MCCC2, MCF2L, MCHR1, MCHR2, MCM7, MCPH1, MCTP2,
MDGA1, MDH1, MDK, MDM2, ME2, MECP2, MECR, MED12, MED15, MED26, MEF2A, MEF2C, MEGF10, MEIKIN, MEST, MET, METAP2, MFAP1, MFGE8, MGAT1, MIA, MICB, MIF, MINDY2, MLC1,
MLLT11, MLLT3, MME, MMEL1, MMP16, MMP3, MMP9, MMRN1, MNAT1, MOB4, MOBP, MOG, MOK, MOXD1, MPC2, MPHOSPH9, MPI, MPP2, MPP4, MPZ, MPZL1, MRGPRX1, MRGPRX3, MRGPRX4, MROH2A,
MROH6, MRPL33, MRTFA, MRTFB, MS4A1, MSANTD1, MSH5, MSI2, MSMB, MSRA, MSRB1, MSS51, MST1, MSTO1, MT-ATP6, MT-CO1, MT-CO2, MT-ND1, MT-ND4, MT-ND5, MT1B, MTERF4, MTHFD1, MTHFD1L, MTHFR,
MTNR1A, MTNR1B, MTOR, MTR, MTRFR, MTRR, MTTP, MUC1, MUC21, MUC22, MUCL3, MXRA5, MYD88, MYDGF, MYH11, MYH9, MYL12B, MYO16, MYO18B, MYO1D, MYO1H, MYO5B, MYO7A, MYO9B, MYT1L,
MZB1, NAALAD2, NAB2, NALCN, NANOG, NANOS1, NAT2, NAV1, NAV2, NCAM1, NCAN, NCAPG2, NCOA6, NCS1, NCSTN, NDE1, NDEL1, NDOR1, NDP, NDRG4, NDST3, NDUFAF2, NDUFB5, NDUFS1, NDUFS3,
NDUFS6, NDUFS7, NDUFV1, NDUFV2, NEDD4, NEFH, NEFL, NEFM, NEGR1, NEK1, NEK4, NES, NETO1, NEU1, NEURL1, NEUROD1, NEUROD2, NEUROG1, NEUROG2, NF2, NFASC, NFATC2, NFATC3, NFE2L2, NFIB,
NFKB1, NGEF, NGF, NGFR, NHERF1, NHS, NIPA1, NISCH, NKAPL, NKX2-1, NLGN1, NLGN2, NLGN3, NLGN4X, NLRP12, NMBR, NNMT, NOL4, NONO, NOS1, NOS1AP, NOS2, NOS3, NOSIP, NOTCH2,
NOTCH2NLA, NOTCH3, NOTCH4, NOVA1, NPAS1, NPAS2, NPAS3, NPAS4, NPC1, NPL, NPPA, NPRL2, NPS, NPSR1, NPTN, NPTX1, NPTX2, NPY, NPY1R, NPY2R, NQO1, NQO2, NR0B2, NR1H4, NR1I2,
NR2E1, NR3C1, NR3C2, NR4A1, NR4A2, NR4A3, NRAS, NRCAM, NRG1, NRG2, NRG3, NRG4, NRGN, NRIP1, NRN1, NRSN1, NRXN1, NRXN2, NRXN3, NSD3, NSF, NSFL1C, NSG1, NSMCE2, NSUN6,
NT5C2, NT5DC2, NTF3, NTF4, NTM, NTNG1, NTNG2, NTRK1, NTRK2, NTRK3, NTS, NTSR1, NUCB2, NUCKS1, NUFIP2, NUMBL, NUP37, NUP98, NVL, NXF1, OCLN, OGG1, OLIG2, OPA1, OPCML,
OPN1MW, OPN1MW2, OPN1SW, OPN5, OPRD1, OPRK1, OPRL1, OPRM1, OR10A4, OR12D3, OR2AG1, OR4C46, OR5V1, OSBPL10, OSCP1, OTUD7A, OTX2, OXER1, OXSR1, OXT, OXTR, P2RX1, P2RX2, P2RX3, P2RX4,
P2RX5, P2RX6, P2RX7, P2RY1, P2RY2, P4HB, PADI1, PADI2, PADI4, PAEP, PAFAH1B1, PAG1, PAH, PAK2, PAK3, PAK6, PALB2, PALS2, PANK2, PANX1, PANX2, PANX3, PARL, PARP1, PARP9,
PAWR, PAX6, PBRM1, PBX2, PCCB, PCDH12, PCDH15, PCDH17, PCDH19, PCDH7, PCDH8, PCDHA1, PCED1B, PCK1, PCLAF, PCLO, PCM1, PCMT1, PCNT, PCNX1, PCSK6, PCYT1A, PDCD11, PDE10A, PDE2A,
PDE4A, PDE4B, PDE4D, PDE7B, PDE9A, PDGFB, PDGFRB, PDIA2, PDIA6, PDIK1L, PDLIM5, PDLIM7, PDSS1, PDXDC1, PDYN, PDZD7, PDZK1, PDZRN3, PEA15, PEBP1, PEMT, PENK, PEPD, PER3, PEX19,
PFKM, PGBD1, PGC, PGK1, PGP, PGPEP1, PGRMC1, PHACTR3, PHB1, PHF5A, PHOX2B, PI4K2B, PI4KA, PICALM, PICK1, PIK3C2A, PIK3C3, PIK3CA, PIK3CB, PIK3CD, PIK3CG, PINK1, PIP4K2A, PIP4K2C, PIPOX,
PITPNM1, PITPNM2, PITX2, PITX3, PIWIL1, PIWIL4, PKDCC, PKHD1, PKNOX2, PKP4, PLA1A, PLA2G10, PLA2G12A, PLA2G15, PLA2G1B, PLA2G2A, PLA2G4A, PLA2G4B, PLA2G4C, PLA2G4D, PLA2G5, PLA2G6, PLA2G7, PLAA, PLAT,
PLB1, PLCB1, PLCB4, PLCG1, PLCH2, PLCL1, PLCL2, PLEC, PLEKHA6, PLEKHF1, PLG, PLLP, PLP1, PLPP1, PLSCR4, PLXNA2, PLXNB1, PLXNB3, PMCH, PML, PMM2, PMP2, PMP22, PNOC, PNPLA2,
PNPO, POC1B, POC1B-GALNT4, POFUT1, POFUT2, POFUT4, POLD4, POLDIP2, POLR1H, POLR2A, POM121L2, POMC, PON1, POTEF, POTEM, POU3F1, POU3F2, POU5F1, PPARA, PPARG, PPARGC1A, PPARGC1B, PPIA, PPM1G, PPM1K,
PPP1R13B, PPP1R16B, PPP1R1B, PPP1R9A, PPP1R9B, PPP2CA, PPP2R2B, PPP3CA, PPP3CB, PPP3CC, PPP3R1, PPT1, PRCP, PRDM14, PRDX2, PRDX6, PREP, PRKAA1, PRKAR1A, PRKAR2B, PRKCA, PRKCD, PRKCG, PRKD1, PRKG1,
PRKN, PRL, PRNP, PRODH, PRODH2, PRORP, PROS1, PRPF40B, PRRC2A, PRRG2, PRSS16, PRSS3, PSAP, PSAT1, PSD, PSD3, PSEN2, PSMB6, PSMB9, PSMD10, PSMD9, PSMG1, PSORS1C1, PSORS1C2, PSPH,
PSPN, PTEN, PTGDS, PTGER3, PTGES3, PTGIS, PTGS1, PTGS2, PTK2B, PTK7, PTPA, PTPN1, PTPN21, PTPN4, PTPN5, PTPN6, PTPRA, PTPRF, PTPRG, PTPRN2, PTPRZ1, PTPRZ2, PURA, PVALB, PVR,
PXDN, PYCARD, PYY, QKI, QPCT, QTMAN, R3HDM2, R3HDML, RAB11FIP5, RAB3GAP1, RAB40B, RABGEF1, RAC1, RAI1, RALGPS1, RANBP1, RANBP9, RANGAP1, RAP1A, RAPGEF2, RAPGEF4, RAPGEF5, RAPGEF6, RARA, RARB,
RARG, RASD2, RASGRF1, RASL12, RASSF1, RB1CC1, RBFOX1, RBKS, RBM12, RBM23, RBM45, RBM6, RBM8A, RBP1, RBP4, RBPJ, RCBTB1, REG1A, RELA, RELN, REM1, REN, RENBP, RERE, REST,
RETN, RETREG2, RFESD, RFLNA, RFT1, RFX1, RGS10, RGS12, RGS2, RGS4, RGS5, RGS6, RGS9, RHD, RIDA, RIMS2, RIMS3, RIPK2, RIT2, RLBP1, RNF19A, RNF40, RNH1, ROPN1L, RORA,
RORC, RPA1, RPL13, RPL3, RPL37, RPN2, RPP14, RPS10, RPS19, RPS6KA3, RPSA, RREB1, RRN3, RSRC1, RTKN2, RTN1, RTN3, RTN4, RTN4R, RUNX1, RXRB, RYR2, S100A10, S100A11, S100A9,
S100B, S1PR1, SAFB, SAMD4A, SAP30BP, SARNP, SAT1, SATB2, SBNO1, SBNO2, SCAF1, SCAND3, SCD, SCGB1A1, SCLY, SCN2A, SCN4A, SCPEP1, SDCCAG8, SDF2L1, SDF4, SDHA, SEC14L2, SEC24C, SEH1L,
SELENBP1, SELENOH, SELENOP, SELL, SEMA3A, SEMA3D, SEMA4B, SEMA6A, SEMA6D, SEPHS1, SEPTIN11, SEPTIN2, SEPTIN4, SEPTIN5, SEPTIN6, SEPTIN7, SERPINA1, SERPINA3, SERPINA4, SERPINA5, SERPINC1, SERPINE1, SERPINF1, SERPINF2, SERPING1,
SERPINI1, SET, SETD1A, SETD2, SETDB1, SEZ6, SF3B1, SF3B6, SFI1, SFMBT1, SFSWAP, SFTA2, SFXN5, SGCD, SGCG, SGK1, SGSM3, SH3GL2, SH3PXD2A, SHANK1, SHANK2, SHANK3, SHBG, SHISA9, SHMT1,
SHOX2, SIGMAR1, SIPA1L2, SIRPA, SIRPB1, SIRT1, SIRT5, SKAP2, SKIL, SKP1, SLC12A2, SLC12A5, SLC12A6, SLC14A2, SLC16A1, SLC17A1, SLC17A3, SLC17A4, SLC17A6, SLC17A7, SLC18A1, SLC18A2, SLC1A1, SLC1A2, SLC1A3,
SLC1A4, SLC1A5, SLC1A6, SLC22A16, SLC23A3, SLC25A1, SLC25A12, SLC25A14, SLC25A20, SLC25A27, SLC25A4, SLC26A1, SLC26A7, SLC26A8, SLC27A5, SLC2A3, SLC30A3, SLC30A4, SLC30A8, SLC32A1, SLC35G1, SLC38A1, SLC38A2, SLC38A3, SLC39A8,
SLC45A1, SLC4A10, SLC52A2, SLC6A1, SLC6A11, SLC6A12, SLC6A13, SLC6A2, SLC6A3, SLC6A4, SLC6A5, SLC6A9, SLC7A10, SLC7A5, SLC7A6, SLC7A6OS, SLC9B1, SLCO6A1, SLIT3, SLITRK1, SMAD3, SMAD4, SMAD5, SMARCA1, SMARCA2,
SMC2, SMG1, SMG6, SMN1, SMN2, SMPD3, SMS, SMUG1, SNAP25, SNAP29, SNAP91, SNCA, SNCB, SNED1, SNIP1, SNORC, SNRNP70, SNRPN, SNTG1, SNURF, SNX19, SNX29, SNX31, SOCS2, SOD1,
SOD2, SORBS1, SORCS3, SORL1, SORT1, SOS1, SOX10, SOX5, SOX6, SP1, SP3, SP4, SPARC, SPATA6L, SPATS2L, SPDEF, SPECC1, SPG11, SPG7, SPHKAP, SPN, SPR, SPRED2, SPRY4, SPTAN1,
SPTBN2, SPTLC1, SRA1, SRCIN1, SRD5A2, SREBF1, SREBF2, SRF, SRGAP3, SRM, SRPK2, SRPRA, SRR, SRRT, SRSF1, SRSF10, SRSF6, SRSF7, SRY, SST, SSTR4, SSTR5, ST3GAL1, ST3GAL3, ST6GALNAC1,
ST8SIA2, ST8SIA3, ST8SIA4, STAB1, STAC2, STAG1, STAR, STAT1, STATH, STAU1, STH, STK24, STMN1, STMN2, STON2, STRN, STS, STT3A, STUB1, STX1A, STX2, STX7, STXBP1, STXBP3, STXBP5L,
SUB1, SUCO, SUFU, SUGP1, SULT1E1, SULT2A1, SULT4A1, SUMF1, SUMO1, SV2A, SYN1, SYN2, SYN3, SYNDIG1, SYNE1, SYNGAP1, SYNGR1, SYNM, SYNPO, SYP, SYT11, TAAR1, TAAR6, TAC1, TACR1,
TACR3, TAF15, TAGLN3, TAL1, TAOK2, TAP1, TAP2, TAPBP, TARDBP, TAS2R38, TBC1D1, TBC1D22A, TBC1D2B, TBC1D5, TBC1D9, TBCB, TBCD, TBP, TBPL1, TBR1, TBX1, TBX4, TBXAS1, TCEAL1, TCF20,
TCF4, TCF7L2, TCP1, TCTA, TDO2, TEAD1, TEKT5, TENM2, TENM3, TENM4, TEP1, TERF2IP, TERT, TET1, TET2, TEX36, TF, TFAP2A, TFPI, TGFB1, TGFB2, TGFBI, TGFBR2, TGFBRAP1, TGM2,
TGM5, TH, THBD, THBS1, THOC1, THOC7, THOP1, THRA, THRB, TIGAR, TIMP1, TIMP2, TIMP3, TIMP4, TKT, TLL1, TLR1, TLR2, TLR3, TLR4, TLR5, TLR7, TLR9, TMC2, TMED10,
TMED2, TMED5, TMEM108, TMEM11, TMEM132D, TMEM176A, TMEM219, TMEM245, TMEM97, TMPRSS13, TMPRSS5, TMSB10, TMTC1, TMUB1, TMX2, TNF, TNFRSF11B, TNFRSF17, TNFRSF1A, TNFRSF1B, TNFSF13, TNIK, TNXB, TOP1, TOP3B,
TOX, TP53, TPH1, TPH2, TPI1, TPO, TPP2, TPPP, TPPP3, TPSG1, TPT1, TPTEP2-CSNK1E, TRAK1, TRANK1, TRAPPC3, TREM1, TREM2, TRIM10, TRIM26, TRIM27, TRIM3, TRIM31, TRIM32, TRIM5, TRIO,
TRIP13, TRIP4, TRMT2A, TRPM1, TRPM6, TRPV1, TRRAP, TSBP1, TSC2, TSHZ1, TSNARE1, TSNAX, TSPAN18, TSPAN8, TSPO, TSTD1, TTBK1, TTC12, TTC33, TTC9C, TTLL11, TTLL6, TTN, TTR, TUBA1B,
TUBB, TUBB2B, TUSC3, TWF2, TXN, TXNDC5, TXNIP, TXNRD2, TXNRD3, TYMS, TYR, TYROBP, TYRP1, UBASH3B, UBE2D1, UBE2K, UBE2N, UBE2Z, UBE3A, UBXN2B, UCHL1, UCP1, UCP2, UFD1, UGT1A3,
UGT1A8, UHMK1, ULK1, ULK2, ULK4, UNC13B, UNC5C, UPF3B, UQCRC1, USE1, USH1C, USH1G, USH2A, USO1, USP46, USP9X, UTS2, UTS2R, UXS1, VAMP1, VAMP2, VAMP7, VAPB, VARS2, VAV3,
VCAM1, VDR, VEGFA, VGF, VGLL4, VIM, VIP, VIPR2, VLDLR, VPS35, VPS39, VPS45, VPS51, VRK1, VRK2, VSIR, VSNL1, VSX1, VWC2L, VWF, WAS, WASF1, WASF2, WASHC1, WBP1L,
WDHD1, WDR1, WDR11, WDR12, WDR3, WHR1, WHRN, WNK3, WNK4, WNT1, WNT2, WNT3, WNT7A, WWC1, XBP1, XKR6, XPC, XPR1, XRCC1, XRCC3, XRCC4, YTHDF3, YWHAB, YWHAE, YWHAG,
YWHAH, YWHAZ, YY1, ZBED4, ZBP1, ZBTB20, ZCCHC14, ZDHHC2, ZDHHC8, ZDHHC9, ZEB1, ZEB2, ZFAND2B, ZFAND6, ZFPM2, ZFTRAF1, ZIC2, ZKSCAN3, ZKSCAN4, ZMYM3, ZMYND11, ZNF365, ZNF385B, ZNF45, ZNF480,
ZNF521, ZNF530, ZNF536, ZNF565, ZNF615, ZNF638, ZNF664, ZNF729, ZNF74, ZNF740, ZNF750, ZNF804A, ZNF823, ZNF93, ZRANB2, ZSCAN12, ZSCAN23, ZSCAN31, ZSCAN9, ZSWIM6

Set: Schizophrenia
A major psychotic disorder characterized by abnormalities in the perception or expression of reality. It affects the cognitive and psychomotor functions. Common clinical signs and symptoms include delusions, hallucinations, disorganized thinking, and retreat from reality.. A severe emotional disorder of psychotic depth characteristically marked by a retreat from reality with delusion formation, HALLUCINATIONS, emotional disharmony, and regressive behavior. (Experimental Factor Ontology, EFO_0000692)
Link: https://www.disgenet.org/browser/0/1/0/C0525046
